GATA5 (GATA binding protein 5)
Homo sapiens, ChEA3 tissue library, breast

Content: genes co-expressed with the factor in samples of this tissue

Co-expressed genes (300):
NECAB2, NLRP7, SSC4D, OSGIN1, CTXN1, EFNA3, LMTK3, CTRB1, PDZK1, SALL4P6, AP005242.1, NT5CP2, SOWAHA, ETNK2, OR1A1, GOT1, ASIC2, TMEM97P1, OR6C1, HMX1, RP11-197B12.1, KRTAP4-5, KCNH1, MESP2, GGTLC2,
GATA4, WFIKKN2, MEN1, ATXN7L3, HOXC10, RP1-72E17.2, FOXO6, IQCC, FKBP4, MPP2, ACOT4, C11orf52, PACSIN3, ACOT1, QPRT, ERVV-2, TP53I11, PRLR, DNM1P31, CTD-2269E23.4, RBM22P6, RP11-289K10.1, LA16C-60H5.7, CRABP2, UBBP3,
RP11-335G20.7, KRTAP4-1, VDR, KRTAP4-9, IGHVII-33-1, ABCC6P1, PCDHB17P, AMZ1, PRAMEF22, MLNR, TAAR6, SERPINA2, PCDHA3, RP11-536P16.5, SEMA4G, ARK2C, GRPR, C6orf47, PRR15, SERPINA6, OLFM1, KIF12, GNB4, MFSD6L, CCKBR,
KIF5A, CTB-88F18.2, UGT1A2P, HNRNPA1P70, PCDHA1, CRTC2, CAMSAP3, SIRT7, ZIC3, CT45A3, GAL3ST2, GAGE12F, GAGE12G, DUS2, ZNHIT1P1, PITX2, SLC25A45, MAD2L2, FBLL1, NAGK, MRGPRE, SLC4A9, CACFD1, RP11-312A15.3, INO80B,
OR8A2P, TMEM132A, ZDHHC11, ROR2, DVL3, IQSEC2, ATP6V0E1P2, RBAK-RBAKDN, ST14, OR5AU1, VSIG10L, ACOT6, OR10AD1, KHDC1P1, CTB-147C22.3, CTC-479C5.6, TTC39A, RP11-408E5.6, DLX3, MBD3L4, KCNK2, HLA-H, A3GALT2, RP11-3L10.3, RP11-97O12.3,
RP11-679I18.4, AC018717.2, MAGEA10, RP11-419L9.1, RP11-137P24.5, PNMA6A, RP11-405F3.2, TMEM222, IHH, FAM25EP, CFAP144P2, OR4C1P, PPFIA3, XTBD1P2, RPSAP57, RP11-941H19.1, ZNF861P, OR10C1, RP11-173E2.1, MAGEB18, HNRNPA1P20, HDGFL1, MTCO1P35, NR0B1, CEACAMP6,
PGR, HES3, MTND4LP24, GSX2, TRIM62, OR6D1P, ZNF415, PROP1, RPS3P7, PRAMEF8, CH17-184J24.1, LYZL1, OR56A3, FGF17, GAGE10, GSTA10P, OR5P3, EPS8L1, RP11-49K24.5, RP11-710E1.1, HNRNPA1P35, HNRNPA1P2, RP4-631H13.5, KRT74, IGHVIII-2-1,
OR7E66P, POU2F3, FAM90A11, LHPP, LONRF2P2, TMPRSS3, ACAD10, AC023908.1, RP11-18B16.1, AC097523.1, HLA-B, OR7E104P, DAGLB, BHLHA9, MUS81, SLC32A1, RIBC1, SEC24C, U40455.1, MBD3L3, FAM181A, CRIPTOP5, UCN3, BTBD10P1, OR10R3P,
PPP4R4, WWC3, RTP1, PODXL2, SHISA6, GPX5, CANT1, ATP2A3, GLUD1P2, B4GAT1, PSMC1P4, RASGEF1C, RBM8B, HNRNPA3P7, KRT8P19, RP1-292L20.2, CYP2S1, PRSS3P3, OR4C49P, DAGLA, RPL5P7, PYCR1, GDF6, DPM2, NUTF2P8,
PRR36, PCDHB8, SMPD4, CFAP99, MPP3, CPTP, NLRP2, ADAM20P3, R3HDM4, RP11-790I12.6, TMEM270, TOMM40L, DPEP3, TUT1, C10orf62, UBOX5, AE000658.25, OR1N2, TIMM17B, OR8A3P, VPS26B, RP11-107G24.3, OR7E83P, RP11-53I6.1, LGI3,
SMPD4P2, CCDC12, RP11-568J23.1, DUSP8P2, NPAP1P6, RP11-20P5.2, SLC25A36P1, TNRC18P2, AC068831.12, IMP3P1, POM121L10P, KCNK12, RP5-998G20.1, XXBAC-B33L19.15, AC138035.3, IQCE, GAPDHP45, CTD-2555K7.3, IZUMO1R, RP11-548K12.7, OR7A18P, AC114814.2, FGFR3P1, DENND1C, U51561.1,
RP11-345P4.11, ACNATP, RPSAP34, OR2P1P, DMRTB1, RP11-812D23.1, SHC1P1, CICP7, LOC440461, ACTL7B, MPP7, SHISA4, AC093166.2, MRPS21P2, RP4-562J12.1, NYX, RPSAP66, AC007394.3, NPHS1, SPMAP1, SLC25A10, OR51S1, PRAMEF15, PPM1J, MIEF2
